Organism: Danio rerio
Source: Gene Ontology annotations
Aspect: biological process
Evidence codes: IMP mutant phenotype

Genes annotated directly (2):
- adgrg1 (adhesion G protein-coupled receptor G1): acts upstream of or within, IMP PMID:25607772
- ihhb (Indian hedgehog signaling molecule b): acts upstream of or within, IMP PMID:23345245

Further genes annotated to more specific terms (1):
sirt2

GO term: regulation of oligodendrocyte progenitor proliferation
Any process that modulates the frequency, rate or extent of oligodendrocyte progenitor proliferation.
Identifier: GO:0070445
Synonyms: regulation of oligodendrocyte precursor proliferation
Parent terms: is a regulation of neural precursor cell proliferation
Regulates: regulates oligodendrocyte progenitor proliferation
Child terms with annotated genes: negative regulation of oligodendrocyte progenitor proliferation (1)
